GO term: glutathione biosynthetic process
Species: Sus scrofa
Database: Gene Ontology annotations
Description: The chemical reactions and pathways resulting in the formation of glutathione, the tripeptide glutamylcysteinylglycine, which acts as a coenzyme for some enzymes and as an antioxidant in the protection of sulfhydryl groups in enzymes and other proteins.
Identifier: GO:0006750
Synonyms: glutathione anabolism; glutathione biosynthesis; glutathione formation; glutathione synthesis
Parent terms: is a glutathione metabolic process; is a nonribosomal peptide biosynthetic process; is a modified amino acid biosynthetic process; is a sulfur compound biosynthetic process
Aspect: biological process
Evidence codes: IBA biological aspect of ancestor; IEA electronic annotation

Genes annotated directly (5):
- GCLC (glutamate-cysteine ligase catalytic subunit): involved in, IEA; IBA
- GCLM (glutamate-cysteine ligase modifier subunit): involved in, IEA
- GGT1 (gamma-glutamyltransferase 1): involved in, IEA
- GSS (glutathione synthetase): involved in, IEA; IBA
- SLC1A1 (solute carrier family 1 member 1): involved in, IEA
